Organism: Homo sapiens
Source: ChEA3 tissue library, pancreas
Content: genes co-expressed with the factor in samples of this tissue

Co-expressed genes (300):
SH2B3, PTP4A2, MSN, HK1, PABPC4, YBX3, NOP14, FGF2, CORO1C, STRN, ETS1, DDX21, PTPN12, DIAPH1, RALB, MTPN, AC093616.4, STK17A, PIK3CB, PPP3R1, MOB1A, CH507-9B2.1, ANO6, SYNCRIP, PUS7,
SERPINB8, CDK17, RPIA, TTC27, MSANTD3, TAF4B, CLIC4, SF3A1, SMIM3, TMEM158, VAMP7, RAB31, TAF5L, HNRNPM, APOLD1, ANKRD28, FCHO2, GSPT1, EIF2AK1, FBXO11, KCMF1, YWHAZ, PALM2AKAP2, GATAD2A, THAP12,
CD44, USP31, CAPN2, WDR1, MFN2, BNIP2, CUL1, MAPKAP1, AFAP1L1, MEDAG, PNP, KBTBD2, CSGALNACT2, LYN, PAK2, SSH1, CHSY1, UXS1, NOL10, YES1, HMGN4, ABCC4, WDR26, AC005682.6, MBD2,
KCTD10, ACTR2, STOM, RASA3, BMP6, WWTR1, MCTP1, RP11-673C5.1, CAP1, ANKRD40, RAD18, HAUS6, KLF3, VCL, NUS1, SWAP70, BMX, ERBIN, ZNF367, NRDC, TM4SF1, RHBDD1, PID1, ARHGAP31, KPNA4,
LIMS1, AKIRIN2, STX11, DCLRE1B, CHMP4B, PITPNB, BCL2L2-PABPN1, PIK3CA, ADPRH, PDE4B, MYCT1, DIMT1, RPL36A, USP12, TSR1, KCTD20, GNPNAT1, SIAH2, PSME3, NUCLEOLIN, HECA, SH2D2A, OGFRL1, ANP32B, MAPKAPK2,
NAP1L1, POLE3, JCAD, CD68, QKI, GNA13, PTPN9, CHST15, STX6, STK40, ASAP1, AATF, MAP2K3, HNRNPD, RUNX1, RRP1B, OSBPL11, LRRC8C, GNG11, LRRC59, ARHGAP21, ESYT2, CLEC2B, SPRED2, PTPRA,
LIMS4, RPS3AP6, MBNL1, ALKBH8, NUP153, PATL1, STK24, NIN, RASA2, GRAP, GABPA, DAB2, AIDA, CCNY, ABI1, RAP1B, NOLC1, PIP4K2A, XPO6, TTLL11, SETD3, BICD2, ITPRIP, HEATR1, BZW1P2,
CSNK2A2, C5orf22, DENND5A, RPA1, MT-ND2, IRAK2, LSM14A, RPS2P5, KHDRBS1, MTMR12, SNAP23, PANX1, AC108463.2, VEGFC, S1PR1, LAMC2, CHTF8, TRIP12, ASAP2, PXDC1, EIF3D, DEK, MEF2C, PARN, RASSF3,
UIMC1, GLTP, ISY1-RAB43, AC006449.1, AC006449.2, PPTC7, TUBGCP3, ABRAXAS2, NCEH1, OR2W3, MTM1, WDR43, PICALM, ZNF217, VAMP3, SLAIN2, PTGES3P1, URI1, ABCE1, ABLIM3, MTHFD1L, NT5M, FCHSD2, E2F3, CDYL,
DUSP7, GCSAM, RAB6A, CNOT6, RGS10, TRPC6, GID4, LRCH1, DHX33, SAXO6, CBX3P2, NFKB1, RP2, SZRD1, PALB2, EDNRB, BCL2, RFLNB, VPS26A, STAU1, EEF1B2, RBM22, HBQ1, TFPI2, NRF1,
RAPGEF1, KDM1B, UBE2R2, BCL6B, LRRFIP2, ZFP91, ARF6, TLN1, PTGS1, RAP2B, GARS1, UTP14A, C17orf67, RP11-686D22.7, BCL2A1, STYX, EMD, UBE2FP1, XRN2, IPO7, IL1R1, CALCRL, ELF4, GNA14, WASHC2A,
CWC22, PYGL, JAM3, YKT6, TCFL5, ZNF438, WIPF1, METAP2, STK39, ITGB3, WDR44, STEAP1B, KIF2A, GPR4, SERTAD2, MCMBP, WASHC2C, IPO8, TNF, WWP1, TOP1, MICAL2, UBE2J1, RPL23AP42, RP11-50D9.1

Transcription factor: ELK3 (ETS transcription factor ELK3)
